Organism: Mus musculus
Source: Mouse Genome Informatics, Mammalian Phenotype annotations of single-gene genotypes

Genes whose perturbation gives this phenotype (3):
- Mocos (molybdenum cofactor sulfurase): Mocos<em2(IMPC)Ics>/Mocos<em2(IMPC)Ics> PMID:35372998
- Xdh (xanthine dehydrogenase): Xdh<tm1Fink>/Xdh<tm1Fink> PMID:19667249
- Mocs2 (molybdenum cofactor synthesis 2): Mocs2<tm1(KOMP)Vlcg>/Mocs2<tm1(KOMP)Vlcg> PMID:27138983

Phenotype: increased urine hypoxanthine level
an increased amount of hypoxanthine in the urine compared to the normal state
Identifier: MP:0031484
Synonyms: hypoxanthinuria; increased urinary hypoxanthine level
Parent terms: is a abnormal urine hypoxanthine level
